# PMC4858740-ncomms11473-s2.xls-HAdV-B55 CR1b Library 2-Hit Name MINK1

Organism: Homo sapiens
Source: Enrichr library Rummagene kinases
Set type: gene sets mined from supplementary tables of open-access papers
Resource: https://rummagene.com/

Genes (989):
MSANTD3-TMEFF1, LRTM2, BMPR2, PYY3, IL9, IGSF8, CTRB1, TTR, CPQ, DEFB136, EPHA2, KLK9, SLURP1, PDGFRL, CXCL5, CSF3, NTRK2, OLFM3, PTHLH, SPINT2, KLK7, KLRD1, LEFTY2, TMEM190, LILRB2,
HBEGF, MANSC1, SUSD4, BOLA1, LRRTM2, IFNA13, IL17C, LRRC15, C1QTNF3, SEMA3F, VEGFA, IFNA6, PTPRK, PRG2, FGF17, SST, ULBP1, IL4, CXCL9, IGDCC3, PCDHGA11, CCDC134, IL1RAPL1, CDON, CEACAM21,
CD3E, TNFRSF10D, ADAM15, NID2, DAG1, CPB1, PCDH19, RBP4, SERPINA7, ITM2A, FSTL1, EDN3, CSF2, VSIG1, CSH1, IL1B, KLK5, KIR2DL5B, TFPI2, LILRA2, CDH6, MMP10, MBL2, CDH17, CSN2,
SFRP1, PCDH12, BAMBI, LUM, PRELP, ENPP6, ORM1, ADAM11, LRFN5, PTPRR, CLEC7A, SPON1, DSG1, IL1A, SMR3B, TMEFF1, TMEM130, LY6H, TEX101, NELL1, TAC1, PGA3, L1CAM, LILRA6, FCGR2C,
C1QTNF9, KLK13, PLB1, CRB1, APOC1, FCN1, ACRV1, CLEC2L, CLEC12B, PLAUR, CCL4L2, IFNL2, LYZL6, SRGN, LRG1, IL5, CA14, TSLP, APOH, DSG4, VSTM2L, TIMP4, CR2, CPB2, OBP2A,
SERPINI2, COL9A1, CFHR2, SEMA4A, CD24, CCL5, OSM, TIMD4, ENDOU, CEACAM7, AXL, UCN2, IL1R1, ANTXR1, ULBP3, SMOC1, CD5L, OBP2B, MIEF2, RSPO3, CLEC4D, SPARC, AMIGO2, TGFBI, CLTRN,
APOF, TMEM207, GALP, SIRPB1, PSG7, NTS, SPINK7, IL17RD, BMP10, TNFSF18, CHIT1, SLPI, ART3, PLAU, ACVRL1, CEACAM1, SPINK1, PNLIPRP2, FAM171B, LY6K, LYG2, KIR2DL1, GUCA2A, CFB, GKN2,
LRFN2, REG4, KLRC4, PTPRG, PCDH18, LRRC37A3, IFNA10, LILRA5, OPCML, DSC2, CELA2B, IGFL3, MEGF10, DPP4, MAGEA10, PTPRO, ZPLD1, LILRB1, VSTM2A, TMEM167A, CSN3, CNTN6, CCL3L3, RELT, MMP7,
FGF10, LRRC19, MMP9, PRSS37, KIR2DS1, C1QA, GUCA2B, GH1, CDH3, FAM209A, NETO2, LHB, CCL26, DEFB106B, CGB8, PTPRH, ECM1, ANGPTL2, PIP, IL36R, WBP1, CCL28, PROCR, DLK1, KLK10,
LY6G6F, COL1A2, CTRB2, CDH5, IL17B, SPINK14, LCAT, KNG1, VSIR, CD180, KITLG, SERPINA6, SEMA6D, PCDH10, SEMG2, BPIFB1, NRXN1, XCL1, KIRREL2, FGFR1, VTN, LRRC37A, LAMP5, GPC3, CD68,
MCAM, SIGLEC10, PTPRM, PMCH, MUC15, NXPH2, CD59, LRRC3, LRRC4C, ADCYAP1, CCL18, NT5E, NGFR, OGN, SPACA1, EGF, VEGFC, PDYN, CST5, TGOLN2, GH2, CXCL12, MSTN, SLITRK6, WFDC11,
CLPS, SEMA6C, GPX7, CA4, CLEC3B, SOSTDC1, DRAXIN, C1S, FGL1, SERPINA12, PSG9, BPI, GDF9, FAS, AMY2A, CDH13, KIR3DP1, ITGA5, NPDC1, CDHR2, BDNF, SFTPA1, HGF, GINM1, NXPH1,
TFRC, PRND, KIR2DP1, TMPRSS11D, FCER2, MPIG6B, IL36A, GRN, C1QTNF9B, SPP1, FSHB, MSRA, EDN2, TREML2, GLMP, EDDM3A, KIR2DL2, PRSS58, CD207, XCL2, CCL2, PLAC9, CD164, IGFL4, AGR2,
ASGR2, APCS, MAGEA9, CEACAM20, NCR1, FGF6, HRG, KLK4, A2M, IFNA4, GGT3P, EGFR, CNMD, MAGEA3, ALB, EPHA3, CD3D, SCARB1, SFTPA2, COL15A1, IFNAR2, AMBN, CHGB, CD93, PLA2G2E,
KISS1, DEFB4A, SELE, CLEC5A, PRSS3, THBS4, VNN1, IFNL3, PRNP, FGF13, CLEC4E, SERPING1, SCGB3A1, BST2, IFNA14, FASLG, IL10RA, NCAM1, NGF, GDF5, LRRC32, CDCP1, INHBC, PLA2G2A, DEFB119,
NTF3, CNTNAP2, SIRPG, EDDM3B, GZMA, DKK4, SHISA3, CXCL2, LYZ, PDCD1LG2, CGB3, LRRC37B, HEPACAM2, ITGB6, IL36G, CA6, EPHB4, LYVE1, LY86, PLA2G1B, MMP2, CLEC10A, APOA4, AMY1A, GGT2P,
FCAMR, AGR3, TCP11, LSR, F9, DEFB105B, SPOCK1, SAA1, COCH, PIANP, PGC, PLA2G12B, FGF1, CCN1, SLITRK5, CCL3, EGFLAM, GAL, DEFB105A, CGB7, SAA2, RGMB, FGFBP3, CCDC126, KIR3DL3,
EPHB3, NPY, CD48, LIPG, KDR, APOA2, IL17F, BGLAP, LRTM1, NPPB, TGFBR3, IFNL1, PTH, PDGFC, MAG, CEACAM6, MYOC, PLA2G12A, FOLR3, PGA5, THY1, ITFG1, KIR2DS4, IL18BP, BMP15,
NTN1, SCGB2A2, TRH, SFRP4, FXYD5, DEFA5, PLAT, NMU, OOSP2, CRISPLD2, KIR3DS1, GPC2, FCGR3A, CELA3A, GDF15, EDAR, PNLIP, IL4R, IL24, CDH16, AREG, TMX4, CD8A, ASPN, VLDLR,
CST6, PSG6, CTRC, CXCL6, DSG2, MME, CDH11, ICOSLG, CSHL1, CXCL1, AZGP1, CCL20, FIBCD1, IL21, PRTN3, KLK6, CHAD, LBP, PMCHL1, ROBO1, KERA, DEFB110, CCL21, KIR2DL5A, CALU,
NTRK3, PLA2G2D, C7, F11, CLEC9A, SEMA4G, NETO1, LOXL2, KIR3DL2, MSLN, IFNG, TNFAIP6, CBLN2, ITM2C, CGB2, UTS2B, CADM2, FOLR2, LPL, PF4, EPHB2, IL6, DEFB118, ART4, APP,
ANGPTL3, CHL1, GPIHBP1, LTA, MMP20, SMR3A, SERPIND1, PGA4, NTNG2, LCTL, PCDHB10, APOC2, SOST, FLT1, LRPAP1, TNFRSF10A, HPR, MAGEA4, SPACA3, ULBP2, FAM3B, SPARCL1, ROR2, GREM2, SMOC2,
PMCHL2, LIPH, FETUB, CA11, HP, BCHE, SHISA4, PRAP1, LILRA1, LRRC25, FGF18, MEP1B, FCGR2B, CFHR4, FAM209B, CD300LG, WFDC2, COL3A1, IL7, DCN, CNDP1, SEMA3E, PIGR, CLEC4A, GYPA,
CD99, DCC, GYPB, WFDC10B, ENTREP1, CSF3R, NRCAM, KIR2DS3, BGN, TNFRSF10B, PGF, FAM3D, CD44, IGF1, PON1, FCN2, CCL8, PLVAP, PCOLCE, HEPACAM, CHI3L1, FAM234B, IFNA8, KIR3DL1, CDSN,
CCK, MMP15, OSMR, CYTL1, LAMP3, APOA1, NAPSA, SERPINC1, NTF4, TMEM132D, ACVR1, PRSS2, CD86, MMP12, CD3G, ASGR1, CA12, AMY1C, FLRT2, HTRA3, LYSMD3, PCDHB9, RET, COL8A2, LYZL2,
NTNG1, COLEC10, PRADC1, HTRA4, KLK1, FCGR3B, SEMA5A, HAVCR1, F10, GGTLC1, KLRG1, EFNA3, TIMP2, FGFR2, SCGB3A2, VCAN, SIGLEC11, TNFRSF21, SERPINB2, CCL3L1, KIR2DS5, ACVR1C, IGFLR1, CCL19, ACVR1B,
ATP1B1, GYPE, SDC2, MFGE8, IL36RN, UNC5C, IL33, PRSS55, FXYD4, GFRA1, LILRA4, LDLRAD3, PF4V1, LTBR, PSG1, CXCL3, SGCA, CDH4, TGFB3, FCRL6, IFNA5, DEFB4B, PLXDC2, EOGT, CLEC12A,
LRRTM3, LYPD6B, BTN1A1, SELL, IL38, UNC5D, CD46, PRSS8, TMEM108, EDIL3, CYYR1, MCEMP1, VWC2, CD5, PRSS1, FSTL5, DKK2, CFI, CFHR3, KIR2DL3, ASTL, CCL4, GFRAL, NRG4, MIA,
GP1BA, WFIKKN2, DHH, CD200R1L, ORM2, IL12B, ROBO2, BST1, TF, TNFSF8, SAA4, TAFA2, DCT, IFNGR2, CCL22, EMB, RAET1L, KIR2DL4, GGTLC2, IL1RAPL2, FGFR3, UTS2, IL25, FGF9, TNFSF9,
TNFRSF10C, TWSG1, TMEM154, IGFL2, ELN, LILRB5, DDR2, LEPR, CGB5, SIGLEC5, DKKL1, NLGN1, TNFRSF1A, PRRG4, EQTN, CD300LB, VIT, INSRR, IFI30, SMIM8, GPC6, CD8B, GGT1, CD69, CSF2RA,
AMBP, INSL3, AHSG, IL17RB, AMD1, TNFSF14, TYRP1, APOE, SCT, AGER, NOG, CSF1R, MMP8, GPHA2, CCL17, CSH2, CDH24, NDP, SERPINF1, TAFA4, LILRA3, JAG1, MFRP, SIGLEC14, KIRREL3,
SCN3B, SEMA6B, NFASC, IL11, NCSTN, TAFA1, SELPLG, FOLR1, PLA2G15, RLN3, SEMA3C, CD200R1, TMIE, TPSAB1, ASAH1, EPHA6, MICOS10-NBL1, SPN, TPSB2, EMCN, C8G, CPA1, PTPRT, CCL4L1, SERPINF2,
MICA, CTRL, PATE1, SLITRK3, CST7, C1QB, MICB, ADAMTSL5, IL18RAP, ODAPH, IFNA1, CDH8, PTK7, FLT3LG, PDGFD, DEFB106A, POSTN, PCDH17, AFM, FGF12, CD8B2, LAYN, KIT, HAPLN4, MMP1,
KIR2DS2, ILDR2, PMEL, ADM, PLA2G7, EPHA4, SDC1, KLRC1, CD79B, SPX, SECTM1, CSF1, SIGLEC16, VEGFB, ROBO4, CD300E, TREM1, GGTLC3, PLXNB2, SCGB1C2, LYZL4, IFNA16, EPHB1, ALCAM, SPINK2,
RARRES1, PTGDS, C1R, CELA2A, SERPINA1, MAGEA9B, ICAM2, REG3G, PRSS3P2, ITM2B, RAET1E, LINGO2, ISLR2, HYAL2, IGFBP1, SDC4, CAMP, NBL1, CRHBP, FNDC4, FCGR2A, IGFBP6, SLITRK4, QRFP, PENK,
CCN2, OMD, CCN4, IL3, SIRPD, MAGEA8, MAGEA11, NXPH4, BTD, MILR1, CPA2, PSG3, MANF, WFDC10A, TAFA3, SCPEP1, PODXL, CPA4, EPO, CHIA, FRZB, AMY1B, TGFB2, LEFTY1, SCGB2A1,
LIF, PLXDC1, ASIP, QPCT, LYZL1, CDH18, CD72, SIGLEC15, CGB1, PTPRA, SEMG1, SCGB1C1, MAGEA6, HYAL1, OTOR, IL15, SEMA4D, PSG4, KLRC2, CLEC2D, CEACAM5, TNFRSF11A, CFHR1, LAIR2, IFNA7,
COMP, VSIG10, EPCAM, TGFBR1, VTCN1, MFAP3, VMO1, RARRES2, SMIM14, CD55, CSF2RB, PRLR, CD302, CCL27, FGFBP1, PYY, BPIFB2, MEP1A, ADAM12, PECAM1, IFNA21, NCAM2, IFNB1, CDH12, IL18R1,
PDGFA, LRRTM4, IL2, EREG, LRIG2, GYPC, HHIP, TLR1, KLRK1, PRL, CXCL11, PCDH9, ART5, BTLA, CELA3B, RAET1G, IGF2, MESD, MMP13, IFNA2, KLRC4-KLRK1, FLT4, BMPR1A, TNFSF15, SERPINE2,
SUSD2, IL18, TFF2, GREM1, IL1RAP, AMY2B, IFNA17, LAIR1, PTGFRN, PSG8, COLEC11, LRRC4, FST, LRRC37A2

Study: PMC4858740
